# immunoglobulin light chain amyloidosis

Organism: Rattus norvegicus
Source: Alliance of Genome Resources disease annotations
Evidence codes: IEA electronic annotation

An amyloidosis that is characterized by misfolded and aggregated amyloidogenic immunoglobulin light chains produced by marrow clonal plasma cells.

Associated genes (4):
- Mmp1b (matrix metallopeptidase 1b (interstitial collagenase)): marker via orthology, IEA based on MMP1 (Hsa)
- Mmp2 (matrix metallopeptidase 2): marker via orthology, IEA based on MMP2 (Hsa)
- Mmp1 (matrix metallopeptidase 1): marker via orthology, IEA based on MMP1 (Hsa)
- Mmp3 (matrix metallopeptidase 3): marker via orthology, IEA based on MMP3 (Hsa)

Identifier: DOID:0080933
Synonyms: AL amyloidosis; light chain amyloidosis; Primary AL amyloidosis; primary amyloid; Primary Amyloidosis; Primary systemic AL amyloidosis
Parent terms: is a heart disease; is a liver disease; is a kidney disease; is a inherited metabolic disorder; is a amyloidoma; is a amyloidosis
